GO term: NoRC complex
Species: Caenorhabditis elegans
Database: Gene Ontology annotations
Description: An ISWI complex that contains an ATPase subunit of the ISWI family (specifically SNF2H in mammals, which contain two ISWI homologs) and a Tip5 homolog. In mammals, NoRC is involved in regulation of transcription from RNAP I and RNA polymerase III promoters.
Identifier: GO:0090536
Parent terms: is a ISWI-type complex
Aspect: cellular component
Evidence codes: IBA biological aspect of ancestor

Genes annotated directly (1):
- baz-2 (Bromodomain adjacent to zinc finger domain protein 2): part of, IBA
